Gene set: regulation of early endosome to late endosome transport (GO:2000641)
Species: Caenorhabditis elegans
Database: WormEnrichr library GO Biological Process GeneRIF Predicted zscore
Set type: genes predicted for the term from their co-expression with genes already linked to it

Genes (200):
C05C12.4, nhr-126, clp-4, nhr-130, T19D12.6, mgl-2, F55A11.6, C14A4.12, C49A9.6, mfsc-1, maf-1, F35B12.10, nhr-18, T19D12.2, C44H9.5, F56H9.2, nssp-35, nlp-1, nhr-14, camt-1, syx-2, adah-1, atgp-1, C39H7.4, C46G7.1,
egl-44, nep-21, Y105C5A.15, rskn-2, nrfl-1, flp-7, mab-31, nhr-101, faxc-2, itx-1, nlp-13, aexr-3, cytb-5.2, hif-1, jun-1, sqr-1, C26D10.6, R05G6.10, marc-5, prk-1, cyp-33C7, T12A7.2, nhr-90, nlp-55, K01A2.10,
unc-64, rege-1, C35C5.10, cest-26, pho-4, C07E3.3, abts-3, nhr-100, cex-2, F40B5.2, nhr-45, ncs-2, glb-11, C32F10.4, fbxl-1, kin-29, vhp-1, pde-4, egl-15, vem-1, unc-14, exc-5, sir-2.2, nssp-64, unk-1,
sek-4, scav-6, seb-3, ZK1290.13, bar-1, F32B5.7, unc-108, T01E8.1, snb-2, nlp-15, K03A11.5, klp-4, F42G2.2, K02A6.3, nhr-96, gpa-7, nhr-138, fut-1, sfxn-5, kcc-2, egl-10, sod-4, F16C3.1, tpra-1, lron-3,
cah-3, C08F11.13, tps-1, R13H4.5, Y43E12A.2, crb-3, T07F12.4, math-3, R07E3.1, gpcp-1, H10D12.2, sem-4, F28C1.3, apm-1, nhr-107, nlt-1, aakg-4, dlk-1, R07G3.8, gid-2, cpz-2, pde-3, tax-6, F21D12.3, pry-1,
txt-19, F58H1.7, H01G02.3, ampd-1, dmsr-1, lgc-50, Y32F6B.1, R04A9.3, F46G10.2, nhr-21, igeg-1, lfe-2, ace-2, C18E9.9, mak-2, twk-7, ras-1, K05F1.6, plc-1, ipla-7, egl-8, flp-4, pbo-5, nhr-144, nhr-40,
nlp-7, ets-9, gly-6, nhr-120, trak-1, ppm-2, C09B7.2, soc-2, K09E9.4, F13D11.3, crim-1, lin-2, saeg-1, F47B8.3, ras-2, scav-1, mlk-1, pxl-1, cbp-3, tmbi-4, srr-4, abts-4, M04C3.1, olrn-1, nlp-8,
T13H5.1, nhr-173, F40A3.1, ZK154.6, ttr-5, unc-43, pqm-1, kin-2, C01C4.3, kgb-1, M01H9.3, cal-2, ifb-2, F47B8.2, R10H1.1, acy-3, inx-15, math-26, nhr-42, cccp-1, hlh-11, F37A8.5, C28G1.6, ptl-1, K04A8.1
